Oncorhynchus nerka: curated Gene Ontology annotations
Source: UniProt-GOA
Evidence codes: IDA direct assay; ISS sequence or structural similarity

calcium ion homeostasis (biological process, GO:0055074)
- gh2 (Somatotropin-2): involved in, ISS
- gh1 (Somatotropin-1): involved in, ISS

hyperosmotic salinity response (biological process, GO:0042538)
- gh2: involved in, ISS
- gh1: involved in, ISS

magnesium ion homeostasis (biological process, GO:0010960)
- gh2: involved in, ISS
- gh1: involved in, ISS

positive regulation of phagocytosis (biological process, GO:0050766)
- gh2: involved in, ISS
- gh1: involved in, ISS

positive regulation of superoxide anion generation (biological process, GO:0032930)
- gh2: involved in, ISS
- gh1: involved in, ISS

regulation of immunoglobulin production (biological process, GO:0002637)
- gh2: involved in, ISS
- gh1: involved in, ISS

sodium ion homeostasis (biological process, GO:0055078)
- gh2: involved in, ISS
- gh1: involved in, ISS

ciliary plasm (cellular component, GO:0097014)
- GST class pi (Glutathione S-transferase): located in, ISS (part of olfactory receptor cell)

cytoskeleton (cellular component, GO:0005856)
- BACTIN (Beta-actin): located in, ISS

dendritic knob (cellular component, GO:0098788)
- GST class pi: located in, ISS (part of olfactory receptor cell)

dense body (cellular component, GO:0097433)
- BACTIN: located in, ISS

extracellular region (cellular component, GO:0005576)
- stc (Stanniocalcin): located in, IDA PMID:1936538
- gnrh3 (Progonadoliberin-3): located in, ISS

focal adhesion (cellular component, GO:0005925)
- BACTIN: located in, ISS

mitochondrial inner membrane (cellular component, GO:0005743)
- mt-co3 (Cytochrome c oxidase subunit 3): located in, ISS

perinuclear region of cytoplasm (cellular component, GO:0048471)
- GST class pi: located in, ISS (part of olfactory receptor cell)

plasma membrane (cellular component, GO:0005886)
- BACTIN: located in, ISS

respiratory chain complex I (cellular component, GO:0045271)
- MT-ND4L (NADH-ubiquinone oxidoreductase chain 4L): part of, ISS

respiratory chain complex IV (cellular component, GO:0045277)
- mt-co3: part of, ISS

sensory dendrite (cellular component, GO:0071683)
- GST class pi: located in, ISS (part of olfactory receptor cell)

NADH dehydrogenase (ubiquinone) activity (molecular function, GO:0008137)
- MT-ND4L: enables, ISS

cytochrome-c oxidase activity (molecular function, GO:0004129)
- mt-co3: enables, ISS
